Phenotype: lamina monopolar neuron L5
Species: Drosophila melanogaster
Database: FlyBase phenotype annotations (phenotypic class, or the anatomical structure affected)
Description: A lamina monopolar neuron that hardly arborizes at all in the lamina, but forms a branched arborization in medulla layers M1 and M2 and a clump of terminals in M5. In the medulla, it forms strong reciprocal synaptic connections with monopolar lamina monopolar neuron L1 (Takemura et al., 2013). It also receives substantial input from L2 and C2 neurons and has many presynapses connecting to medullary intrinsic neurons Mi1 and Mi4, and to transmedullary neuron Tm3a (Takemura et al., 2013). It is a cholinergic neuron (Davis et al., 2020). There is usually one of these cells per optic column (Nern et al., 2025).
Identifier: FBbt:00003725
Synonyms: L5; monopolar laminar cell L5
Parent terms: is a lamina monopolar neuron; is a adult cholinergic neuron

Genes whose perturbation gives this phenotype (2):
- CadN (Cadherin-N): CadN<Δ14> (P-stage, somatic clone) PMID:23352166; CadN<M19> (somatic clone) PMID:21297619
- Sema1a (Semaphorin 1a): Sema1a<k13702> (adult stage, somatic clone) PMID:23352166; Sema1a<k13702> (P-stage, somatic clone) PMID:23352166
